Organism: Homo sapiens
Source: Enrichr library DepMap CRISPR GeneDependency CellLines 2023
Set type: genes whose CRISPR knockout reduces the fitness of a cancer cell line
Resource: https://depmap.org/

Genes (218):
TBC1D28 KATNB1 AQP7 CDIN1 LENG8 CIT HNRNPA3 SREK1 IMPDH2 RCOR2 ZBTB7B NUP35 C1QBP KMT5B ORC3 C3orf38 NACA2 WAPL OR10A4 EIF2AK4 TPK1 BIRC6 TSC1 H2AC8 NUTM2A
C9orf78 EPOP ARF6 NKAPD1 PRORP MYBPHL HAPLN2 IRF2BP2 SHOC2 HAO2 RNF123 SLC22A25 NFIA LIPT1 CHD8 MRPL24 IMMT NPEPPS CTC1 KCTD10 CRTC2 PTMS MYBL2 THRAP3 GJA3
IER3IP1 ADSS2 RGPD4 DSTN SOWAHC SDHAF2 LRRC37A2 ZNHIT1 OR10C1 TMEM242 MRPS28 TWF1 RPIA FOXO3B ALG8 ZNF468 UGP2 CACNB3 GCN1 RASGRP2 AIFM1 METTL17 HJV VTI1B RANBP1
PCNP LST1 TOMM70 TIMM8A SLC25A19 ZNF285 TPRKB CPAMD8 UBE3A RELA SPATA31A7 ARHGAP11A G6PD DHX35 ZC3H13 UAP1 MED7 TRIP13 PGM3 UBE2H ASH2L MYRF HMGN1 TXNRD1 PC
AGAP9 SLC2A1 SNRNP48 OST4 MRPL58 AMY2A GCSH SPAG5 SNRPA FOXO3 NSUN4 ABHD11 NRBF2 MED24 THOC6 CNN2 VPS52 STXBP3 CDC25B TIMM17A CLDN6 C18ORF21 LIAS FAM50A PAXIP1
SSBP3 OR4C46 GSDMA CIRSR RAB7A KRTAP5-3 NSMCE2 NME2 MPRIP OR7G2 MIX23 OR4D9 BRMS1 TNNT2 KIF14 ASNS ISCA1 TXNDC17 YEATS2 MRPS27 STX4 MRPS25 TMSB10 TACC3 PDCL3
PDZK1 HNRNPA1L2 PCNX3 DHX30 RAB6A PIK3R4 UTP14A KLF17 MRPS7 IGLON5 MRPL28 NSMCE1 TRMT10C WDR26 LGALS9 ENSA POM121 COX6B1 BAP1 MRPL50 DMRTA2 OR7G3 LCE1B QRSL1 REV1
UBE2V1 VEZF1 MRPS35 SLC25A38 GOT2 PFAS S100A11 LRRC37B GPAT2 GOLGA8N UBA6 PTDSS1 KEAP1 MED25 LGALS9B FBXL5 CUL2 TSC2 TSPYL5 MARCHF5 PKN2 DLD THAP5 DLST EARS2
E2F3 ARMC5 PNISR EGFR TEN1 GNG5 COASY LCE3A COXFA4 NAA35 ATXN10 EXTL2 ENO1 CEP55 SLC25A5 KRTAP10-9 ZER1 TMEM167A

Set: HCS-2
